Organism: Homo sapiens
Source: Human Phenotype Ontology gene annotations

Genes with this phenotype in their diseases (2):
- TOR1AIP1 (torsin 1A interacting protein 1): autosomal recessive limb-girdle muscular dystrophy type 2Y (OMIM:617072, 1/2)
- SLC5A6 (solute carrier family 5 member 6): peripheral motor neuropathy, childhood-onset, biotin-responsive (OMIM:619903, 4/5)

Further genes annotated to more specific terms (3):
REEP1, GARS1, BSCL2

Phenotype: Interosseus muscle atrophy
Atrophy of the interosseus muscles (including the palmar interossei that lie on the anterior aspect of the metacarpals, the dorsal interosseus muscles of the hand, which lie between the intercarpals, the plantar interosseus muscles, which lie underneath the metatarsal bones, and the dorsal interossei, which are located between the metatarsal bones.
Identifier: HP:0007181
Synonyms: Interosseous muscular atrophy
Parent terms: is a Distal amyotrophy
Child terms with annotated genes: First dorsal interossei muscle atrophy (3)
